Organism: Homo sapiens
Source: miEAA, NPInter precursor

microRNAs (4):
hsa-mir-1260b hsa-mir-222 hsa-mir-421 hsa-mir-6766

microRNA set: APP
